Organism: Homo sapiens
Source: miEAA, miRTarBase mature

microRNAs (22):
- hsa-miR-1257
- hsa-miR-125b-5p
- hsa-miR-1260b
- hsa-miR-1277-5p
- hsa-miR-1278
- hsa-miR-181b-5p
- hsa-miR-186-5p
- hsa-miR-21-5p
- hsa-miR-221-3p
- hsa-miR-24-3p
- hsa-miR-30e-5p
- hsa-miR-31-5p
- hsa-miR-34a-5p
- hsa-miR-378a-3p
- hsa-miR-378c
- hsa-miR-422a
- hsa-miR-4318
- hsa-miR-4693-5p
- hsa-miR-5003-3p
- hsa-miR-5011-5p
- hsa-miR-892a
- hsa-miR-941

microRNA set: RPS7
